FOXR2 (forkhead box R2)
Homo sapiens, GTRD 20.06

Method: at least one ChIP-seq meta-cluster of the factor in the promoter, -1000 to +100 bp from the transcription start site

Bound genes (255):
ABCF1, AC008686.1, AC008735.1, AC008764.6, AC012615.1, AC016027.1, AC026191.1, AC125494.1, AC133550.3, ADPRM, ADSL, AHSA1, AL359878.1, ANKRD54, APPL2, ARFIP2, ATP13A1, BABAM1, BANF1, BUD31, C19orf53, C1orf122, CARS1, CCDC47, CCDC71,
CCDC9, CD2BP2, CDC45, CHERP, CNIH3, COG8, CWC22, DBNL, DDX21, DDX42, DHX30, DHX8, DNAAF5, DPM2, DUS3L, EEF1A1, EIF1AD, EIF2A, EIF2B1, EIF2S3, EIF3D, EIF3I, EIF3L, EIF3M, EIF4A1,
EME1, ENSG00000181135, ENSG00000188280, ENSG00000229388, ENSG00000230021, ENSG00000235944, ENSG00000236519, ENSG00000249780, ENSG00000256950, ENSG00000258704, ENSG00000260219, ENSG00000261886, ENSG00000262633, ENSG00000263307, ENSG00000263963, ENSG00000264772, ENSG00000269307, ENSG00000272617, ENSG00000272662, ENSG00000274322, ENSG00000278013, ENSG00000279901, ERH, EXOSC4, FADS2,
FBXL19, FBXW11, FEN1, FKBP1A, FTSJ3, GCN1, GOSR2, GPR137, GTF2H3, GTPBP4, HIGD2A, HM13, IER2, IMPACT, ING4, IPPK, ISG20L2, ITPA, KANSL1, KCTD5, KLRG1, KTI12, LARS1, LOC105372295, LOC124902280,
LUC7L, LYPLA2, M6PR, MCMBP, MCTS2, MED15, MED18, METTL25B, MIEF1, MIR4519, MIR4754, MIR762HG, MPDU1-AS1, MRPL20, MRPL24, MRPL27, MRPL43, MRPS23, MRPS26, MT-CO1, MT-ND1, MT-ND3, MT-ND4, MT-ND4L, MT-RNR2,
MT-TG, MT-TL1, MT-TP, MT-TQ, MT-TR, MT-TW, MTCO3P12, MTCYBP18, MTHFD1L, MTND4P24, MTND5P10, MTND5P11, MTND6P4, NBPF1, NDUFB9, NELFE, NIP7, NOP16, NR1H2, NSUN6, NTHL1, NUP35, P4HB, PCBP1, PCBP1-AS1,
PDAP1, PEX26, PGK1, PHF23, PIDD1, PNKP, POLR1B, POLR3C, PPAN, PPAN-P2RY11, PRDX5, PRPF6, PRSS30P, PSMC5, PSMD9, RACK1, RANBP1, RNF115, RNU6-1, RPL27, RPL32, RPL34, RPL34-DT, RPL6, RPL8,
RPLP2, RPS14, RPS16, RPS17, RPS18, RPS21, RPS21-DT, RPS25, RPS27, RPS5, RPS6, RSL1D1, RSL24D1, S100PBP, SAMD10, SASS6, SCARNA16, SCO1, SEC14L1, SEC23IP, SECISBP2, SERBP1, SERP1, SFSWAP, SH2B1,
SKIC2, SLC35E1, SLC39A9, SLFN11, SMUG1, SNHG17, SNHG20, SNHG21, SNORD105, SNORD95, SRCAP-AS1, SRGAP3, SRP54, SRSF1, SSR2, STX10, STX4, SUPT4H1, SUPT5H, SURF6, TAF12, TATDN1, TCOF1, THOC5, THUMPD3,
TIMM10B, TIMMDC1, TMEM234, TMEM258, TRAPPC4, TRIM16, TRMT112, TRMT13, TRMT2A, TSC2, TSR1, TWNK, TXLNA, UBAC1, UBE2G2, UBXN8, UFD1, UQCC4, USF1, UTP11, UTP3, VIPAS39, VPS52, WDR18, WDR26,
YARS1, YKT6, YRDC, ZNF202, ZNF384
